Organism: Gallus gallus
Source: miRDB v6.0
Method: targets predicted by MirTarget, scored from 50 to 100; a score above 80 is most likely real

Predicted targets, score 80 to 90 (45):
- ARHGAP29 (Rho GTPase activating protein 29)
- BDNF (brain derived neurotrophic factor)
- C1orf228 (chromosome 1 open reading frame 228)
- CCSER1 (coiled-coil serine rich protein 1)
- CEP128 (centrosomal protein 128)
- CFAP90 (cilia and flagella associated protein 90)
- CYLD (CYLD lysine 63 deubiquitinase)
- CYP2U1 (cytochrome P450 family 2 subfamily U member 1)
- DFFB (DNA fragmentation factor subunit beta)
- DGKQ (diacylglycerol kinase theta)
- DLG5 (discs large MAGUK scaffold protein 5)
- ELF1 (E74 like ETS transcription factor 1)
- FAM110B (family with sequence similarity 110 member B)
- FGFR2 (fibroblast growth factor receptor 2)
- GABRA2 (gamma-aminobutyric acid type A receptor alpha2 subunit)
- HERC1 (HECT and RLD domain containing E3 ubiquitin protein ligase family member 1)
- HIC2 (hypermethylated in cancer 2)
- HIPK3 (homeodomain interacting protein kinase 3)
- HMGCS1 (3-hydroxy-3-methylglutaryl-CoA synthase 1)
- JMJD6 (arginine demethylase and lysine hydroxylase)
- LVRN (laeverin)
- MDH2 (malate dehydrogenase 2)
- MYLIP (myosin regulatory light chain interacting protein)
- NBEAL1 (neurobeachin like 1)
- NOXO1 (NADPH oxidase organizer 1)
- OGDHL (oxoglutarate dehydrogenase like)
- PANK4 (pantothenate kinase 4)
- PMM2 (phosphomannomutase 2)
- PPP1R12A (protein phosphatase 1 regulatory subunit 12A)
- RAB5C (RAB5C, member RAS oncogene family)
- RBM33 (RNA binding motif protein 33)
- RP2 (RP2 activator of ARL3 GTPase)
- SHC4 (SHC adaptor protein 4)
- SLC25A37 (solute carrier family 25 (mitochondrial iron transporter), member 37)
- SLC39A13 (solute carrier family 39 member 13)
- SPATA2 (spermatogenesis associated 2)
- TASOR (transcription activation suppressor)
- TBC1D9 (TBC1 domain family member 9)
- TGFBRAP1 (transforming growth factor beta receptor associated protein 1)
- TMEM164 (transmembrane protein 164)
- TOP3A (topoisomerase (DNA) III alpha)
- TRAF5 (TNF receptor associated factor 5)
- TXNL4B (thioredoxin like 4B)
- UBN1 (ubinuclein 1)
- WDR48 (WD repeat domain 48)

Predicted targets, score 90 to 100 (16):
- PARVB (parvin beta)
- AQP11 (aquaporin 11)
- CHP1 (calcineurin like EF-hand protein 1)
- NDFIP1 (Nedd4 family interacting protein 1)
- ZER1 (zyg-11 related cell cycle regulator)
- ABCC9 (ATP binding cassette subfamily C member 9)
- NUP107 (nucleoporin 107)
- SUPT20H (SPT20 homolog, SAGA complex component)
- PABPN1L (poly(A) binding protein nuclear 1 like, cytoplasmic)
- PIK3C2A (phosphatidylinositol-4-phosphate 3-kinase catalytic subunit type 2 alpha)
- ADAMTS5 (ADAM metallopeptidase with thrombospondin type 1 motif 5)
- DAAM2 (dishevelled associated activator of morphogenesis 2)
- IGFALS (insulin like growth factor binding protein acid labile subunit)
- HAGH (hydroxyacylglutathione hydrolase)
- EAF1 (ELL associated factor 1)
- NFX1 (nuclear transcription factor, X-box binding 1)

Transcript models since retired from RefSeq, score 80 or more (36):
XM_015291576, XM_015278930, XM_015278932, XM_015278928, XM_015291564, XM_015287013, XM_015282684, XM_015294193, XM_015282683, XM_015286630, XM_015276278, XM_015286149, XM_015286154, XM_015291577, XM_015292954, XM_015285483, XM_015282680, XM_015291057, XM_015291583, XM_015286151, XM_015282686, XM_004941408, XM_015285719, XM_015278293, XM_015278933,
XM_015294199, XM_015291593, XM_004939868, XM_015278929, XM_015283899, XM_015282682, XM_015294195, XM_015278931, XM_015291572, XM_015287016, XM_015273257

microRNA: gga-miR-1627-5p
